Organism: Gallus gallus
Source: Gene Ontology annotations
Aspect: biological process
Evidence codes: IBA biological aspect of ancestor

Genes annotated directly (2):
- CSPG5 (chondroitin sulfate proteoglycan 5): involved in, IBA
- NREP: involved in, IBA

GO term: axon regeneration
The regrowth of axons following their loss or damage.
Identifier: GO:0031103
Parent terms: is a neuron projection regeneration; is a response to axon injury; is a axon development
